Organism: Danio rerio
Source: ZFIN single-gene phenotypes, by affected structure or process
Aspect: zebrafish anatomy

Genes whose perturbation gives this phenotype (2):
- hdac1 (histone deacetylase 1): (increased amount) fb7Tg + MO1-hdac1 + MO4-tp53 ZDB-PUB-190516-21; (cardiac muscle cell proliferation decreased occurrence) hdac1<nl18/nl18> ZDB-PUB-190516-21; (absent) hdac1<nl18/nl18> ZDB-PUB-190516-21
- ltbp3 (latent transforming growth factor beta binding protein 3): (hypoplastic) fb2Tg; fb7Tg + MO2-ltbp3 ZDB-PUB-110609-24; (hypoplastic) WT + MO2-ltbp3 ZDB-PUB-110609-24

Phenotype: presumptive bulbus arteriosus
Portion of tissue that is part of the heart tube and will become the bulbus arteriosus.
Identifier: ZFA:0001712
Parent terms: is a anatomical entity; is a portion of tissue; part of heart tube
